microRNA set: L-asparagine metabolic process (GO:0070982)
Species: Homo sapiens
Database: miEAA, GO Annotations indirect mature

microRNAs (4):
hsa-miR-196b-5p, hsa-miR-342-3p, hsa-miR-1283, hsa-miR-214-3p
